Organism: Rattus norvegicus
Source: Rat Genome Database disease ontology annotations
Evidence codes: ISO sequence orthology

Genes annotated directly (1):
- Odc1 (ornithine decarboxylase 1): ISO from OMIM; ISO from ClinVar PMID:25741868

Disease: Neurodevelopmental Disorder with Alopecia and Brain Abnormalities
Identifier: DOID:9003013
Synonyms: BABS; Bachmann-Bupp syndrome; NEDABA; Neurodevelopmental disorder with alopecia and brain imaging abnormalities; ODC1-RELATED CONDITION
Parent terms: is a Neurodevelopmental Disorders; is a Nervous System Malformations; is a alopecia
